GO term: cysteinyl-tRNA aminoacylation
Species: Gallus gallus
Database: Gene Ontology annotations
Description: The process of coupling L-cysteine to cysteinyl-tRNA, catalyzed by cysteinyl-tRNA synthetase. A cysteinyl-tRNA synthetase is a class-I synthetase. The activated amino acid is transferred to the 2'-OH group of a cysteine-accepting tRNA. The 2'-O-aminoacyl-tRNA will ultimately migrate to the 3' position via transesterification.
Identifier: GO:0006423
Parent terms: is a tRNA aminoacylation for protein translation
Aspect: biological process
Evidence codes: IBA biological aspect of ancestor; IEA electronic annotation; ISS sequence or structural similarity

Genes annotated directly (2):
- CARS2 (cysteinyl-tRNA synthetase 2, mitochondrial (putative)): involved in, IEA; IBA
- CARS (cysteinyl-tRNA synthetase): involved in, IEA; IBA; ISS
